RAPH1 (Homo sapiens): relations recorded in MSigDB transcription factor motif sets

RAPH1 has its expression controlled by ELK1; ESRRA; IRF7; LEF1; PAX4; REL; SOX9; STAT1.